LRP1 (Saccharomyces cerevisiae): relations recorded in curated interaction databases

LRP1 interacts with CCR4 (BioGRID) [PMID 29158339]; DDI1 (IntAct) [PMID 16554755]; DIS3 (IntAct/BioGRID) [PMID 11805826, 12837249, 12972615, 14759368, 16429126, 16554755 and 2 more]; GAR1 (IntAct/BioGRID) [PMID 18467557]; MPP6 (IntAct/BioGRID) [PMID 16554755, 18591258, 28877463]; NAB2 (BioGRID) [PMID 19840948]; NOC4 (BioGRID) [PMID 29361028]; NOP56 (BioGRID) [PMID 21135092]; NOP58 (BioGRID) [PMID 21135092]; TOM1 (BioGRID) [PMID 27552055]; UTP20 (IntAct) [PMID 16429126].